# regulation of low-density lipoprotein particle clearance (GO:0010988)

Organism: Rattus norvegicus
Source: miEAA, GO Annotations indirect mature

microRNAs (1):
rno-miR-450a-5p
